Relations of Homo sapiens IGHE in curated interaction databases, through Pathway Commons

IGHE interacts with FCER1A (DIP) [PMID 10917520]; STAT6 (BioGRID) [PMID 21106524].
IGHE is in a complex with IGKC (IntAct) [PMID 14681455, 20176268]; IGLC1 (IntAct) [PMID 14681455, 20176268]; IGLC2 (IntAct) [PMID 14681455, 20176268]; IGLC3 (IntAct) [PMID 14681455, 20176268]; IGLC6 (IntAct) [PMID 14681455, 20176268]; IGLC7 (IntAct) [PMID 14681455, 20176268].